Organism: Mus musculus
Source: miEAA, GO Annotations indirect mature

microRNAs (22):
- mmu-miR-105
- mmu-miR-10a-5p
- mmu-miR-10b-5p
- mmu-miR-124-3p
- mmu-miR-140-5p
- mmu-miR-150-5p
- mmu-miR-1971
- mmu-miR-1981-5p
- mmu-miR-1b-3p
- mmu-miR-291a-3p
- mmu-miR-294-3p
- mmu-miR-295-3p
- mmu-miR-302a-3p
- mmu-miR-302b-3p
- mmu-miR-302d-3p
- mmu-miR-3110-5p
- mmu-miR-3113-5p
- mmu-miR-339-5p
- mmu-miR-3474
- mmu-miR-5125
- mmu-miR-5127
- mmu-miR-706

microRNA set: single-stranded DNA endodeoxyribonuclease activity (GO:0000014)
